# DG(20:2(11Z,14Z)/20:4(5Z,8Z,11Z,14Z)/0:0)

Organism: Homo sapiens
Source: Harmonizome dataset HMDB Metabolites of Enzymes
Set type: metabolite
Association: protein-metabolite associations by manual literature curation
Measurement: association by literature curation

Genes (120):
SGMS1, DGKQ, PRKCZ, CHN1, DEF8, PLEKHM1, MYO9B, ARHGAP45, UNC13C, MOGAT3, PLPP3, PRKCG, MOGAT2, CIT, PCYT1A, PLPP2, VAV2, PLEKHM1P1, RACGAP1, LIPG, PLCH1, PNLIPRP1, DGAT2, DGKD, RASGRP4,
PLCG1, SGMS2, PNLIPRP2, KSR2, DAGLB, BRAF, CHN2, VAV1, ARHGEF2, PLCE1, DGKK, ARHGAP29, PLCB1, TRPC7, PLCD3, LIPC, ARAF, ARHGEF28, PNLIP, GAL3ST1, RASSF5, PNLIPRP3, DGKB, TNS2, AKAP13,
DGKI, DGKH, CDC42BPA, RASGRP2, CDC42BPG, DGAT1, PLPP1, AWAT1, UNC13A, DGKG, DGAT2L6, PLCB4, RASSF1, KSR1, PRKD2, CDC42BPB, CDS2, RAPGEF2, LPL, RASGRP1, STAC2, STAC, PLCH2, PRKCE, PLCB3,
CDS1, AWAT2, SNTG1, LIPE, AGK, LIPF, ROCK2, DAGLA, PRKCA, PRKCH, PNPLA3, STAC3, PLCZ1, PGS1, PNPLA2, PNPLA4, MYO9A, TRPC3, PLCD1, PLCG2, ROCK1, PLCD4, PRKCI, RAF1, PRKCQ,
CEL, CDIPT, PRKCB, VAV3, PRKD1, PRKCD, DGKE, DGKA, PITPNM1, PRKD3, UNC13B, CHPT1, TRPC6, MOGAT1, GMIP, PLEKHM3, DGKZ, PLCB2, PDZD8, RASGRP3

Link: http://www.hmdb.ca/metabolites/HMDB07431
